Phenotype: increased cellular sensitivity to oxidative stress
Species: Mus musculus
Database: Mouse Genome Informatics, Mammalian Phenotype annotations of single-gene genotypes
Description: greater incidence of cell death or enhanced production of reactive oxygen species after exposure to a variety of stress conditions including ionizing radiation, exposure to xenobiotics, inflammation, and phagocytosis
Identifier: MP:0008412
Synonyms: decreased cellular resistance to oxidative stress; increased cellular susceptibility to oxidative stress
Parent terms: is a abnormal cellular response to oxidative stress; is a increased response to oxidative stress
Child terms with annotated genes: increased cellular sensitivity to hydrogen peroxide induced cell death (25)

Genes whose perturbation gives this phenotype (23):
- Ahsp (alpha hemoglobin stabilizing protein): Ahsp<tm1.1Mjwe>/Ahsp<tm1.1Mjwe> PMID:15545996; Ahsp<tm1Mjwe>/Ahsp<tm1Mjwe> PMID:15545996
- Apex1 (apurinic/apyrimidinic endonuclease 1): Apex1<tm1Ecf>/Apex1<+> PMID:11454706
- Ccs (copper chaperone for superoxide dismutase): Ccs<tm1Pcw>/Ccs<tm1Pcw> PMID:10694572
- Clp1 (CLP1, cleavage and polyadenylation factor I subunit): Clp1<tm1.1Pngr>/Clp1<tm1.1Pngr> PMID:23474986
- Cth (cystathionine gamma lyase): Cth<tm1Iish>/Cth<tm1Iish> PMID:20566639
- Ercc1 (excision repair cross-complementing rodent repair deficiency, complementation group 1): Ercc1<tm1Jhjh>/Ercc1<tm1Jhjh> PMID:17183314
- Glrx (glutaredoxin): Glrx<tm1Ysh>/Glrx<tm1Ysh> PMID:17893043
- Gpx1 (glutathione peroxidase 1): Gpx1<tm1Kola>/Gpx1<tm1Kola> PMID:14732290
- Gpx7 (glutathione peroxidase 7): Gpx7<tm1Whle>/Gpx7<tm1Whle> PMID:23123197
- Hspa1b (heat shock protein family A (Hsp70) member 1B): Hspa1b<tm1Jss>/Hspa1b<tm1Jss> PMID:12189176
- Mtfr1 (mitochondrial fission regulator 1): Mtfr1<Gt(OST6261)Lex>/Mtfr1<Gt(OST6261)Lex> PMID:17709566
- Ntmt1 (N-terminal Xaa-Pro-Lys N-methyltransferase 1): Ntmt1<tm1(NCOM)Mfgc>/Ntmt1<tm1(NCOM)Mfgc> PMID:25843235
- Pafah2 (platelet-activating factor acetylhydrolase 2): Pafah2<tm1Arai>/Pafah2<tm1Arai> PMID:18024956
- Plek2 (pleckstrin 2): Plek2<tm1Pji>/Plek2<tm1Pji> PMID:29202466
- Prdx1 (peroxiredoxin 1): Prdx1<tm1Rave>/Prdx1<tm1Rave> PMID:12891360; Prdx1<tm1Rave>/Prdx1<+> PMID:12891360
- Prdx2 (peroxiredoxin 2): Prdx2<tm1Yu>/Prdx2<tm1Yu> PMID:12586629
- Reg2 (regenerating islet-derived 2): Reg2<tm1Lchr>/Reg2<tm1Lchr> PMID:17133485
- Rgn (regucalcin): Rgn<tm1Aish>/Y PMID:16728709
- Sprr2f (small proline-rich protein 2F): Sprr2f<em1Jadb>/Sprr2f<em1Jadb> PMID:33017192
- Tbc1d24 (TBC1 domain family, member 24): Tbc1d24<tm1b(EUCOMM)Hmgu>/Tbc1d24<+> PMID:30335140
- Ung (uracil DNA glycosylase): Ung<tm1Mend>/Ung<tm1Mend> PMID:15199406
- Wrn (Werner syndrome RecQ like helicase): Wrn<tm1Led>/Wrn<tm1Led> PMID:16330174
- Zfp36 (zinc finger protein 36): Zfp36<tm1Pjb>/Zfp36<tm1Pjb> PMID:24727475

Further genes annotated to more specific terms (21):
Aifm1, Atmin, Cc2d1a, Ccdc6, Coxfa4l3, Cp, Crybb2, Ddias, Gclm, Mapkap1, Mir144, Mir451a, Nfe2l2, Rit1, Sesn2, Sirt7, Slc1a1, Slc1a3, Stc2, Tmem175, Vasn
